Organism: Saccharomyces cerevisiae
Source: ChIP-Atlas target genes
Method: ChIP-seq peaks within 1 kb of the transcription start site, averaged over public experiments; at most 1,000 genes are listed

Genes ranked by mean peak score (162):
PCK1, YLR162W, YLR161W, YLR159W, YLR156W, RRT15, AQR1, FBP1, SOM1, PRB1, PCM1, YBL029W, YBL029C-A, TFA1, MAE1, HAP4, VID24, IMA4, IMA3, HXT9, YLR159C-A, YLR157C-C, YLR156C-A, YLR154C-H, YOL103W-A,
YLR256W-A, YGR038C-A, YPR158W-A, YOR142W-A, YMR051C, YML045W-A, YGR161C-C, YER159C-A, YDR316W-A, YDR098C-A, YBR012W-A, YML040W, YLR227W-A, YJR026W, YPL257W-A, YMR050C, YLR157C-A, YER160C, YER137C-A, YDR365W-A, YLR035C-A, YGR027W-A, YDR261C-C, YJR028W, YPR158C-C,
YPR158C-D, YOR142W-B, YDR261C-D, YPR137C-A, YAR010C, YGR161C-D, YBR012W-B, YJR029W, YGR027W-B, YPR137C-B, YPR158W-B, YLR227W-B, YDR365W-B, YGR038C-B, YGL007C-A, PMA1, STP4, SIT4, PPX1, MDJ1, HSP12, YNL054W-A, ADR1, YML045W, YDR316W-B,
YFL068W, YER190C-B, YPL257W-B, YLR157C-B, YJR027W, YHR214C-C, YHR214C-B, YER138C, YPR203W, YHR218W, YHL049C, YFL065C, YER189W, YBL111C, YDR098C-B, YOL103W-B, YML039W, YAR009C, YLR154C-G, YRF1-4, YLR464W, YEL076C-A, YEL076C, YEL075C, TRM13,
MDH2, SDS23, OLE1, GIS1, RHO5, YDR524C-B, SNA2, RBA50, SFC1, RPL43B, RPL37A, YHL050C, YFL066C, YEL077C, UFO1, RPM2, YNL054W-B, YML133C, YER138W-A, SUR1, LCL1, ZEO1, SHR5, MDY2, SPT8,
ERG3, PRX1, KIP1, VHR1, RGI2, NNK1, YLL066C, YPR202W, YLL067C, YFL064C, YFL067W, RHB1, PLB3, HTZ1, YLR462W, YJL225C, YIL177C, EFT2, EFT1, ATO3, GID8, GAT2, YGR050C, FMP48, IES6,
GLY1, PHM7, LSC2, PDC1, TIM23, RCF2, NAG1, IMO32, GSC2, HXT5, YHR219W, YPR204W

Factor: RDS2 (gluconeogenesis transcription factor RDS2)
